Organism: Rattus norvegicus
Source: Alliance of Genome Resources disease annotations
Evidence codes: IEA electronic annotation

Associated genes (1):
- Rpe65 (retinoid isomerohydrolase RPE65): implicated via orthology, IEA based on RPE65 (Hsa)

Disease: retinitis pigmentosa 87
A retinitis pigmentosa characterized by slowly progressive visual disturbance and extensive choroid/retinal atrophy that has material basis in heterozygous mutation in the RPE65 gene on chromosome 1p31.3.
Identifier: DOID:0112144
Synonyms: retinitis pigmentosa 87 with choroidal involvement; RP87
Parent terms: is a autosomal dominant disease; is a retinitis pigmentosa
